# Mib1

Organism: Mus musculus
Source: miEAA, NPInter mature

microRNAs (17):
mmu-miR-669m-3p mmu-miR-467b-3p mmu-miR-297c-3p mmu-miR-1968-5p mmu-miR-466c-3p mmu-miR-320-3p mmu-miR-466b-3p mmu-miR-467d-3p mmu-miR-466d-3p mmu-miR-297b-3p mmu-miR-466e-3p mmu-miR-467e-3p mmu-miR-467g mmu-miR-297a-3p mmu-miR-130b-3p mmu-miR-467a-3p mmu-miR-466a-3p
